# 8-oxo-dGDP phosphatase activity

Organism: Macaca mulatta
Source: Gene Ontology annotations
Aspect: molecular function
Evidence codes: IBA biological aspect of ancestor; IEA electronic annotation

Catalysis of the reaction 8-oxo-dGDP + H2O = 8-oxo-dGMP + phosphate.

Genes annotated directly (3):
- NUDT15 (nudix hydrolase 15): enables, IBA
- NUDT18 (nudix hydrolase 18): enables, IBA; IEA
- NUDT5 (nudix hydrolase 5): enables, IEA

Identifier: GO:0044715
Parent terms: is a nucleoside diphosphate phosphatase activity
